Organism: Caenorhabditis elegans
Source: Alliance of Genome Resources disease annotations
Evidence codes: IEA electronic annotation

Associated genes (1):
- ncl-1 (B box-type domain-containing protein;B-box type zinc finger protein ncl-1;RING-type E3 ubiquitin transferase): implicated via orthology, IEA based on TRIM2 (Hsa)

Disease: Charcot-Marie-Tooth disease type 2R
A Charcot-Marie-Tooth disease type 2 that has material basis in homozygous or compound heterozygous mutation in the TRIM2 gene on chromosome 4q.
Identifier: DOID:0110161
Synonyms: CHARCOT-MARIE-TOOTH DISEASE, AXONAL, AUTOSOMAL RECESSIVE, TYPE 2R; Charcot-Marie-Tooth disease, axonal, type 2R; CHARCOT-MARIE-TOOTH NEUROPATHY, AXONAL, TYPE 2R; Charcot-Marie-Tooth neuropathy, type 2R; CMT2R
Parent terms: is a Charcot-Marie-Tooth disease type 2; is a autosomal recessive disease
